JMURTK2
Homo sapiens, Harmonizome dataset DepMap CRISPR Gene Dependency

Rhabdoid Cancer cell line (Cancer Dependency Map)

Link: https://depmap.org/portal/cell_line/ACH-001532
Set type: cell line
Association: gene-cell line associations by sensitivity of cell line to gene knockdown
Measurement: relative cell proliferation

Genes (447):
APLNR, TWIST1, LIG4, PLCG1, BICRA, FAM161B, PHF6, SOX1, SPTY2D1, SUCNR1, SLC35C1, IRS4, RFPL3, N4BP1, BTG1, RNF7, BRD9, AP2B1, UBE2F, MAML2, WDR47, HTR1B, TBX2, CENPU, ETV5,
DEPDC5, PRR14L, WDR89, ZNF169, ZMYM3, ADCY8, IL12A, FGFR2, ENO3, PCDHB12, BICD2, PPP6R2, DDX31, AUNIP, SLC35A1, ATP1B1, NABP2, TMEM64, HBQ1, CABIN1, FANCG, FRS2, RPS27L, ZNF283, ZBTB2,
BOD1, ZNF292, ACVR1B, BAG4, TUBB2A, PDS5B, INPP4A, OR2M4, AIP, SEPHS1, CAMSAP2, EZH2, RFPL1, FZD4, CSPG4, SPATA31A3, REXO4, ZNF649, ARIH2, FLOT1, PHIP, SMCO4, FGF5, SRD5A3, ZNF100,
OLFM4, CCNF, ZBTB48, YAF2, FANCA, SMURF2, BEND3, MYL12A, ZNF705B, FANCE, MPLKIP, PRB2, NFKB2, CHD1, ATRX, SETX, NAP1L1, KIF20B, XRCC4, ZWILCH, PARP1, DLGAP5, OTUB1, POU2F1, DMAC2,
KRTDAP, FANCC, KDM3B, SMARCC2, SET, RNASEH2B, NFAT5, GNAI3, CCDC106, TCF12, RRAGD, SLC25A19, STX6, ZNF284, APEX2, CMPK2, CWC27, AAAS, GPRIN3, ERCC4, FANCL, TRAF3, MTX2, TUB, SEBOX,
EIF2AK4, KAT14, MDC1, CREBBP, FUS, TMEM165, ALOX15, SIRT1, SOCS5, TRERF1, B3GAT3, HES2, ZNF606, RIOX2, IGF2BP2, TSLIG2, GYPE, RNF11, CCDC180, PRR30, TGIF1, BRIP1, FGFR1, TDP2, NHEJ1,
KIAA1328, TNNT2, FAM162B, TPM2, ZNF24, CCNT1, OR2V1, TMEM278, SPRN, CNKSR2, FANCD2, TSC22D3, ATP2B1, CMTR2, TNXB, SPOP, SLC16A1, DNAJC24, ZNF142, MDM4, ARL6IP1, OGA, ASNS, MAN2C1, MFF,
UBE2T, ZNF850, MAPRE1, PSME3, ACTR5, C16orf86, ATF5, GNL1, NDST1, GNG13, GNB1, FANCI, ZNF526, SLC31A1, CEND1, MICOS13, OGFOD1, PPM1G, PAGR1, PIKFYVE, ODF4, RTN3, NR1D1, ERCC6L, CENPF,
CCP110, ANKRD17, PUM3, KMT2C, EXT1, PQBP1, PRKCSH, SYCE3, RMND1, TFG, TTC7B, TCF21, ZNF223, SMARCD1, GDE1, PLA2G3, ZNF34, XRCC1, PLEKHG4, AEBP2, VWA1, B3GNT4, YIF1B, ZNF8, PLEK,
UGCG, ZNF71, GLCE, RNASEH2A, HCCS, HTR7, MAN1A2, CDRT15L2, SLC40A1, SRRD, NCOA6, FTSJ1, SOS1, CYSRT1, MEMO1, UNC45A, EIF4H, CDKAL1, OR7G1, INPP5K, KGD4, HNRNPA3, ZNF736, TCF24, ZNF622,
FLYWCH2, ZNF674, DAXX, IER5, VPS8, S100B, ZNF124, CYP2W1, QRICH1, MIB1, FAM110D, MYCBP, GMEB1, CREB1, RIF1, PRKAR1A, LUC7L, PPM1D, ZNF226, SIVA1, OR4N5, FAAP24, LCN10, UBE2Q1, GRPEL2,
SLC16A5, AEN, CLCC1, PRR12, RNF2, DSTN, ARHGEF17, C17orf67, PIAS4, PAXIP1, CIRSR, DAZAP1, CBX1, UBAP2L, OXSM, CPNE7, KRT10, SLC35B2, TSPAN12, BRAP, ZNF132, PPP2R2A, SLX9, IFNA17, MDH2,
GOLGA8M, MAPKAP1, ADCY3, FUT8, ANAPC7, PDE6G, SLC25A25, TNF, ZMIZ1, FANCF, PDE7A, ADNP, ADK, ATXN7L3, LDB1, FARP1, CDK2AP1, CENPP, ZNF324B, OAS2, ACR, VWA8, EED, SDHA, RAF1,
PABIR1, USP1, EIF3K, LEO1, SFTA2, ZNF497, ARHGEF16, TRAPPC2L, UGP2, ZNF493, RFWD3, UBR2, ZNF138, DSCC1, PIN4, RABL3, OLFML2A, SLC35A2, HNRNPA2B1, ZNF155, KCTD9, CENPO, KRTAP5-1, DHX29, NOD1,
CD2BP2, CLPSL1, EFHB, CCNI, NCAM2, SCO2, UBN2, NDUFA9, ATP5PO, FEM1A, DTD2, HNRNPH3, ANTXRL, HIGD2A, PRR35, KRTAP10-11, ACP3, CEP135, TFAP4, BHLHA15, ZNHIT1, LRRC58, CTBP2, IFNA21, KLF3,
ALG8, CHCHD3, TRIP13, LCMT1, POU5F1, TPGS1, PCNP, ARMC5, CLPS, CYLD, BRCA2, KEAP1, OR2M7, LOC391003, PSME1, WAPL, HDGFL1, VPS26B, CATSPER2, EXT2, MAPK1, TASP1, FH, CNTNAP3, PHKG1,
KDM4A, STAG2, C1QTNF9, OR51I2, XYLT2, STK11, FANCM, ZNF777, ENTPD7, ARHGEF5, MYT1L, ZNF706, LIG1, FUT2, GPC2, TLK1, C1GALT1C1, GPR6, COX19, UGT1A9, TRAF2, ZC3HC1, UBB, RBFA, IFNA1,
TBC1D28, MEN1, SAFB, PDGFB, ZC3H3, SLC37A2, LILRA5, HIPK1, CNTROB, KNTC1, H3C2, SLC6A13, TBC1D22B, PMVK, NDUFA10, CUEDC1, TRIM52, CBX7, OR10H1, SLX4, LMAN2, ACOT4
